Gene list: XRCC3
Species: Homo sapiens
Database: Harmonizome dataset Pathway Commons Protein-Protein Interactions
Description: X-ray repair complementing defective repair in Chinese hamster cells 3. This gene encodes a member of the RecA/Rad51-related protein family that participates in homologous recombination to maintain chromosome stability and repair DNA damage. This gene functionally complements Chinese hamster irs1SF, a repair-deficient mutant that exhibits hypersensitivity to a number of different DNA-damaging agents and is chromosomally unstable. A rare microsatellite polymorphism in this gene is associated with cancer in patients of varying radiosensitivity. Alternatively spliced transcript variants encoding the same protein have been identified. [provided by RefSeq, Jul 2008] (NCBI Entrez Gene Database, 7517)
Link: http://www.ncbi.nlm.nih.gov/gene/7517
Set type: interacting protein
Association: protein-protein associations from low-throughput or high-throughput protein-protein interaction data
Measurement: association by data aggregation

Genes (12):
BRCA2, FANCG, PALB2, RAD51, RAD51B, RAD51C, RAD51D, SWSAP1, UBC, XRCC2, ZNHIT3, ZSWIM7
